Set: Craniofacial Abnormalities
Species: Homo sapiens
Database: Enrichr library DisGeNET
Set type: genes associated with a disease
Resource: https://www.disgenet.org

Genes (186):
ACTB, ACTG1, ALX1, ALX4, ANKH, ANXA1, APAF1, ASXL3, ATP6AP2, ATRX, B3GAT3, B4GALT7, BMPR1A, BMPR1B, BNC2, CECR, CHD7, CHDH, CHRD, CHST14, CKAP4, CNTN4, COL11A1, COL11A2, COL2A1,
COLEC11, CSNK1A1, CTNNB1, CYP26B1, CYP2C9, DCAF7, DCPS, DHCR7, DLL3, DLX1, DLX2, DLX5, DLX6, DNMT3A, DNMT3B, ECE1, EDN1, EDNRA, EFNB1, EGFR, EP300, EPHX1, ERCC6, ERF, ESCO2,
ETS1, ETS2, EYA1, FADD, FBLN7, FGD1, FGF3, FGF8, FGFR1, FGFR2, FLI1, FMR1, FOLR1, FOXC2, FOXI1, FOXP2, FZD4, GABRB3, GATA2, GLI3, GNAQ, GP1BB, GPC4, GPC6, GSC,
GTF2IRD1, H4C3, HAPLN1, HCFC1, HMX1, HOXA1, HOXA3, HOXB1, HSPG2, HYDIN2, IDH2, IRF6, IRX5, ITGB1BP1, JAG1, JAG2, KANSL1, KIAA0586, KIF3A, LETM1, LMNA, LPAR1, LRP2, LTBP3, MASP1,
MBTPS1, MECP2, MED13L, MMACHC, MMP13, MMP2, MNT, MSX1, MSX2, NDST1, NIPBL, NOTCH1, NRXN1, PAX3, PAX6, PBX4, PDGFRA, PHEX, PHF21A, PITX2, PKD2, POLR1A, PRKRA, PTCH1, PTEN,
RAB39B, RAB40AL, RAD23B, RAI1, RAX, RCAN1, RDH10, RIT1, RPE65, RUNX2, RYK, SACK1H, SALL3, SALL4, SATB2, SEC61A1, SETBP1, SH3PXD2B, SHH, SIM2, SIN3A, SIX1, SKI, SLC26A2, SLC35D1,
SMAD2, SMAD3, SMAD4, SOX9, SPRY2, SRP68, STRA6, SURF1, TBCE, TBX1, TBX15, TCF4, TCOF1, TFAP2A, TFAP2B, TGFB2, TGFBR2, THRB, TMCO1, TMEM165, TMEM87B, TP53, TP63, TRIM37, TRPS1,
TWIST1, UBE3A, UFD1, UNC45B, UVRAG, UXS1, VSX1, ZIC3, ZIC5, ZMPSTE24, ZNF462
